# nucleoside metabolic process

Organism: Nakaseomyces glabratus CBS 138
Source: Gene Ontology annotations
Aspect: biological process
Evidence codes: IEA electronic annotation

The chemical reactions and pathways involving a nucleoside, a nucleobase linked to either beta-D-ribofuranose (a ribonucleoside) or 2-deoxy-beta-D-ribofuranose, (a deoxyribonucleoside), e.g. adenosine, guanosine, inosine, cytidine, uridine and deoxyadenosine, deoxyguanosine, deoxycytidine and thymidine (= deoxythymidine).

Genes annotated directly (2):
- CAGL0J08800g: acts upstream of or within, IEA
- MEU1 (S-methyl-5-thioadenosine phosphorylase): acts upstream of or within, IEA

Further genes annotated to more specific terms (1):
- ADO1 (adenosine kinase)

Identifier: GO:0009116
Synonyms: nucleoside metabolism
Parent terms: is a nucleobase-containing small molecule metabolic process; is a carbohydrate derivative metabolic process
Child terms with annotated genes: ribonucleoside metabolic process (1); nucleoside biosynthetic process (1); purine nucleoside metabolic process (1)
